GO term: sensory perception of temperature stimulus
Species: Mus musculus
Database: Gene Ontology annotations
Description: The series of events required for an organism to receive a sensory temperature stimulus, convert it to a molecular signal, and recognize and characterize the signal. This is a neurological process.
Identifier: GO:0050951
Synonyms: sensory perception of thermal stimulus
Parent terms: is a sensory perception
Child terms with annotated genes: thermoception (11); detection of temperature stimulus involved in sensory perception (32)
Aspect: biological process
Evidence codes: IEA electronic annotation; IMP mutant phenotype; ISO sequence orthology

Genes annotated directly (6):
- Htr2a (5-hydroxytryptamine (serotonin) receptor 2A): involved in, ISO; IEA
- Enpp1 (ectonucleotide pyrophosphatase/phosphodiesterase 1): involved in, IMP PMID:31666661
- Kcnk4 (potassium channel, subfamily K, member 4): involved in, IMP PMID:19279663
- Gabrb3 (GABRB3, gamma-aminobutyric acid type A receptor subunit beta 3): acts upstream of or within, IMP PMID:20699105
- Btbd9 (BTB domain containing 9): acts upstream of or within, IMP PMID:22678064
- Oprk1 (opioid receptor, kappa 1): involved in, ISO; IEA

Further genes annotated to more specific terms (37):
- Ntsr1 (neurotensin receptor 1)
- Scn9a (sodium channel, voltage-gated, type IX, alpha)
- Nr2f6 (nuclear receptor subfamily 2, group F, member 6)
- Scn11a (sodium channel, voltage-gated, type XI, alpha)
- Lxn (latexin)
- Ano1 (anoctamin 1, calcium activated chloride channel)
- Arrb2 (arrestin, beta 2)
- Tac1 (tachykinin 1)
- Ephb1 (Eph receptor B1)
- Calca (calcitonin/calcitonin-related polypeptide, alpha)
- Comt (catechol-O-methyltransferase)
- Adra2a (adrenergic receptor, alpha 2a)
- Scrn3 (secernin 3)
- Prdm12 (PR domain containing 12)
- Tlr4 (toll-like receptor 4)
- Trpv1 (transient receptor potential cation channel, subfamily V, member 1)
- Cartpt (CART prepropeptide)
- Nrg1 (neuregulin 1)
- Asic3 (acid-sensing ion channel 3)
- Adora1 (adenosine A1 receptor)
- Tac4 (tachykinin 4)
- Ngf (nerve growth factor)
- Cxcr4 (C-X-C motif chemokine receptor 4)
- Grm5 (glutamate receptor, metabotropic 5)
- Cxcl12 (C-X-C motif chemokine ligand 12)
- Rho (rhodopsin)
- Trpm8 (transient receptor potential cation channel, subfamily M, member 8)
- Trpa1 (transient receptor potential cation channel, subfamily A, member 1)
- Wdr47 (WD repeat domain 47)
- Cpeb3 (cytoplasmic polyadenylation element binding protein 3)
- Mmp24 (matrix metallopeptidase 24)
- Opn4 (opsin 4 (melanopsin))
- Scn10a (sodium channel, voltage-gated, type X, alpha)
- Disc1 (disrupted in schizophrenia 1)
- Ntrk1 (neurotrophic tyrosine kinase, receptor, type 1)
- Grik2 (glutamate receptor, ionotropic, kainate 2 (beta 2))
- Pawr (pro-apoptotic WT1 regulator)
